Organism: Homo sapiens
Source: Harmonizome dataset COSMIC Cell Line Gene Mutation Profiles
Set type: cell line
Association: gene-cell line associations by mutation of gene in cell line
Measurement: gene mutation by data aggregation

Genes (313):
ZNF211, TCEAL4, RERGL, TBC1D2B, COL2A1, FBN3, KIAA1217, ALPL, FRMPD1, AMOT, ANXA2, LRRC53, OFD1, VIPAS39, STAU1, MDFIC, KIF26B, PLSCR2, NOTCH1, CIAPIN1, CD163, ZC3H7B, SSC5D, COL21A1, AKAP13,
CEP72, DNAJC15, PLAC1, DENND3, CT47B1, GALNTL5, BLTP2, CYP11B1, KIAA0319, RDH12, C3, FBXO38, GNAS, CYLC2, ADGRG4, SEBOX, KCNA4, COL5A1, GTSE1, RNF157, WNT5B, MTPAP, KCNJ5, SLC39A5, PTPRS,
NEUROG1, ANXA11, TMEM200A, P3H2, IGDCC4, CHTOP, ZKSCAN2, KL, ZNF644, PHKA1, NSUN5, SALL4, PARD3, C1QL3, ZNF324, HYDIN, NUP155, MED13, TIMM17A, SLCO4A1, ARHGEF6, RPS19, PRUNE2, CLCN6, P2RX1,
CARD10, BCL6B, MYH8, AHNAK, SEC24C, CNOT12, MAP3K19, COL1A2, MARS2, CLDN14, GNLY, KCNV2, TAF5L, GPR132, DENND2C, CPA1, CYP2A7P1, CTSE, SMC1A, PPIL2, NBPF20, PLCB1, MOSPD2, MAGEA6, KIAA1671,
ABCC12, ZP1, SERPINA3, THAP12, PIK3CA, DLX2, TNS2, ZNF540, RGL2, MORC1, CDC45, AGO3, EXOC5, B3GAT1, NOMO1, RARA, SMC5, LPA, CUBN, CLK1, BEND2, BMP4, INSM2, ARSF, PASD1,
SLC6A6, CNKSR2, ENGASE, AGR3, ADGRF4, AMER1, MCTP2, MYO1G, KLHDC7B, DISP3, GAPDHS, DMXL1, NUP58, SUZ12, FAM47B, GOLGA6B, RYR1, PINK1, ZNF221, USP21, PDE3A, RIPK2, ST8SIA3, BTNL8, HECW2,
CEP164, AMPD2, ATP6V1C1, UBE2U, ZBTB34, TYR, LRRK1, UGT2B15, TASP1, NBR1, SZT2, PRKD1, MAST2, ZNF786, OR8D4, SIPA1L2, ADGRE3, FIBP, CCDC87, TNRC6C, OS9, RIC1, ZBBX, NADSYN1, CPT1A,
FRG1BP, LCP2, BCAN, SPIN4, ADAMTS18, IKBKB, TTN, ZNF274, OR10AG1, PIK3C2G, TIGIT, CASP8, OBSCN, VEGFA, LEKR1, ADA2, C8A, PRSS8, OCA2, EXOSC4, WWC1, SLCO6A1, ARAP2, KIF18A, CCDC154,
IAH1, CUL4B, CSMD2, ADCY7, SI, MFN1, PLD1, ZRANB2, OTUB1, ZNF280C, PHF20L1, CWC22, TRDMT1, PDE1A, FRYL, PON1, GBP2, HIVEP3, ISYNA1, NT5C3B, KCNB2, INPP5E, MUC4, AHNAK2, ANKRD36C,
CNNM4, DNAJC19, DHX8, KMT2D, ATP8B3, ASPA, CD163L1, SYNE2, ADAP1, OR9G1, SPIC, CADPS, RBM45, ARMCX3, PKHD1L1, FRMD4B, DSCAM, TARDBP, OR4N2, RSPH6A, WDR24, ALG13, PRRC2A, CYP11B2, TAF6L,
IRX5, CACNA2D1, XIRP2, LAMB3, BMX, CTNNA1, GPRASP1, BCLAF1, MGAT2, ZBTB39, WDR27, FAM78A, TSPAN16, HAVCR2, ZNF471, CCT6B, ARF6, CYP2D6, SRPRA, LRRC8E, N4BP2L1, PRKN, GLI2, SOX13, SLCO1B3,
PLEKHG2, PRB4, GCKR, PIP4K2B, UTP20, DCLK1, ANKRD24, DRP2, SCGB1D2, SLFN13, HEXIM2, PSMC5, OR5C1, UBE2H, OR13C5, WFDC8, SEC61A2, SGSM3, HPS5, ZNF302, NEXMIF, TBL3, EYA1, VSIG10, HDAC7,
LRP10, POLQ, DRAP1, BCAS3, SYNE1, CCDC144A, AVEN, TP53AIP1, HUS1B, TDRD5, DUSP3, ACOD1, SMAD6

Gene list: ME-180
disease: epidermoid carcinoma (cervix primary) (Cell Line Ontology, CLO_0007657)
